Organism: Homo sapiens
Source: DSigDB
Evidence: kinase inhibitor profiling, MRC panel

Targets (11):
- GSK3B (glycogen synthase kinase 3 beta): 12.0% of control activity at 1.00uM
- IKBKE (inhibitor of nuclear factor kappa B kinase subunit epsilon): 7.0% of control activity at 1.00uM
- PDK1 (pyruvate dehydrogenase kinase 1): 12.0% of control activity at 1.00uM
- PIM1 (Pim-1 proto-oncogene, serine/threonine kinase): 4.0% of control activity at 0.10uM; 1.0% of control activity at 1.00uM
- PIM3 (Pim-3 proto-oncogene, serine/threonine kinase): 2.0% of control activity at 0.10uM; 5.0% of control activity at 1.00uM
- PRKCA (protein kinase C alpha): 3.0% of control activity at 0.10uM; 8.0% of control activity at 1.00uM
- RPS6KA3 (ribosomal protein S6 kinase A3): 12.0% of control activity at 0.10uM; 5.0% of control activity at 1.00uM
- RPS6KA5 (ribosomal protein S6 kinase A5): 11.0% of control activity at 1.00uM
- RPS6KB1 (ribosomal protein S6 kinase B1): 12.0% of control activity at 1.00uM
- STK3 (serine/threonine kinase 3): 10.0% of control activity at 1.00uM
- TBK1 (TANK binding kinase 1): 8.0% of control activity at 1.00uM

Compound: LY333531 (Ruboxistaurin)
